Organism: Mus musculus
Source: miEAA, miRPathDB GO Biological process mature

microRNAs (1):
mmu-miR-211-5p

microRNA set: tissue remodeling
